Organism: Homo sapiens
Source: Harmonizome dataset GeneSigDB Published Gene Signatures
Set type: PubMedID
Association: gene-PubMedID associations by PubMedID of publication reporting gene signature
Measurement: association by data aggregation

Genes (35):
ADGB, ADGRG6, ADM, AKR1C1, AKR1C3, AMIGO2, BAMBI, BCAN, CFH, CFHR1, CHRDL1, DSEL, EDNRB, FOXG1, FZD8, GPC3, GSG1, IDO1, JAG1, LAMA4, MARCKS, MEST, MMP10, PBDC1, PCDH7,
PPIC, PSG11, PSG8, ROBO2, SEMA6A, SKAP1, TDO2, TES, XIRP2, ZFP42

Gene list: 17072341-Table2
Study: PMID:17072341
Link: http://genesigdb.org/genesigdb/signaturedetail.jsp?signatureId=17072341-Table2
